Transcription factor: TLX2 (T cell leukemia homeobox 2)
Species: Homo sapiens
Database: ChEA3 tissue library, pancreas
Content: genes co-expressed with the factor in samples of this tissue

Co-expressed genes (300):
DRD5P2, DUX4L18, CLEC18C, DUX4L19, RP11-358N4.3, SLC38A9, FAM90A24, SAPCD2P4, RP11-427G18.1, DUX4L16, ABHD17AP7, FAM90A23, MZB1, ANHX, PPP1R26P5, CICP19, CSPG4P4Y, USP17L9P, FAM90A12, BBS5, REXO1L2P, DUX4L25, RIMBP3, KNCN, DUX4L46,
CLEC18A, DUX4L17, RP11-192H23.4, RP11-56P9.10, FOXN4, GTF2IP13, GRAMD4P1, FAM197Y8, ELOA2, CES3, DUX4L26, LELP1, RP11-548K12.13, PPP1R26P3, FAM90A10, RP11-583F24.4, SPDYE15, GPR31, RILPL2, POTEB3, SAPCD2P1, RP11-69H7.2, BCRP2, METTL21A, GOLGA8DP,
TSSC2, KRT3, BCAP31P2, MTCO1P1, LRRTM4, RP11-546B8.6, IGHV3-75, GU182352.1, CDC27P3, RP11-564C4.4, SPPL2C, RP11-775L16.1, OTOF, FOXN1, RP11-822E23.5, RP11-19P22.7, SPATA31D4, DUX4L8, AC009299.4, GAS2L1P1, AQP7, C15orf40, IFNL4, AC010141.6, AMDHD1,
PATE2, AC007322.7, MS4A4E, LRTM2, RP11-483E23.4, ACTL7B, DUX4L4, LPAL2, PRM2, DNM1P34, AC008132.13, SLC22A20P, RP3-359N14.1, FAM231A, RP11-1023L17.2, ADAMTS7P1, FYB2, RP11-24M17.5, CT476828.20, ZIC4, GDF2, TSPY11P, CDH16, AIRE, ELL2P2,
ST6GALNAC2P1, OTOG, ABCG4, RP11-10O17.1, DUX4, AC005034.2, RP5-947P14.2, C1QTNF9, MED9, OPN4, MYOD1, FEM1AP3, POM121L12, CABP1, TBC1D29P, TSPY3, TUBB1P2, KRT71, PLA2G2F, TTTY25P, LYZL6, C12orf60, CLXN, KLK3, KRT77,
GOLGA8K, SUCLG2P4, DMRTB1, AC009299.5, FAM8A2P, BSNDP4, STARP1, CLEC4E, ARL17A, HTR3D, PNMA8B, ADH4, FRMD1, GS1-388B5.6, LINC02898, GSG1L, ST8SIA1, KIR3DX1, ACSM5P1, SHANK1, NOS2P1, CSPG4P10, RP11-395C17.1, CICP13, ADAM6,
SLC25A40, RP11-294C11.9, CAPS2, ELOA3P, ANKLE1, PWWP2AP1, GRAMD4P4, NANOS2, C4BPB, MYO5BP3, TSPY23P, OTP, ADAMTS7P3, FEM1AP4, CYP4F9P, CNN2P7, NOBOX, MRGPRX4, RP11-308D16.2, BX004987.1, DNM1P51, USP17L14P, RP11-726G1.1, SLC20A1P3, GADL1,
SCN4A, MOXD2P, ACOT11, REXO1L1P, OLIG2, OR2M5, RP11-554D14.1, TBC1D3JP, GOSR1, CSPG4P13, CICP26, MRPS5, MYO15A, USP17L2, RP11-347H15.6, SLC7A15P, AC006335.10, MFRP, SIRPB1, ZAN, REXO1L3P, TPCN2, DUX4L32, ZFPM2, AC009947.2,
ROCK1P1, RP11-395L14.13, TBPL2, TMEM235, DLGAP2, TTC34, SPZ1, AZGP1P1, SLC22A12, OR11A1, DNAH11, PRAMEF22, CCND3P2, VN1R4, KLF8, CHRNA4, OR5A2, LMAN1L, GARRE1, AC007322.1, CCDC27, SLC14A2, KRT28, CCDC140, CHAT,
TTC7B, CSKMT, SPATA31C1, GOLGA8F, BPIFB6, EPS15P1, PPY2P, DUX4L33, OR2H1, FAM27E3, FP325317.1, OR10N1P, MYF5, MTCO3P39, ZNF200, LGALS9C, LILRB5, OR4B1, RP11-74M13.4, CICP11, PRR23B, RP5-1063M23.3, MROH2A, FOXI2, WDR89,
CHP2, SPATA31E2P, ADAD2, TBC1D3P2, TPRX2, PRAMEF32P, MTHFSD, CDH8, GPR139, BCRP3, CICP20, RP11-347H15.1, CHRND, RNFT2, ABC7-42404400C24.1, GAPDHP53, SPAG11A, HJV, KCNJ12, RP11-12A20.6, DNAH17, PHKG1P1, SYNPO2L, FAM182B, RP11-794P6.2,
PATE4, ALOX12P2, WTIP, ZNF562, HHLA2, DNAJB8, RP5-1000K24.2, SLC22A8, CECR7, CYB5R5, SPATA31A7, LTO1, RP11-285M22.2, SACK1A, LCT, MS4A6A, HCG4P8, LIM2, OR2W5, KRT17P4, DYNAP, KCNT1, LPO, ACSM2A, AF238378.7
